SOX9 (SRY-box transcription factor 9)
Homo sapiens, ChEA3 tissue library, urinary

Content: genes co-expressed with the factor in samples of this tissue

Co-expressed genes (300):
RPS14P4, TNFRSF12A, RP11-217O12.1, CITED4, KLF6, OTOS, KHDRBS3, AC133965.1, MFHAS1, C12orf75, CDH4, CLDN6, RAC1, ANXA3, DDX55P1, PHLDA2, RPSAP52, SPRY2, PPP1R14B, AKAP12, CLDN3, CDC42EP1, OCIAD2, BCL3, PFN1,
S100A16, CLIC1, FJX1, SRSF8, LURAP1L, UPP1, PITPNC1, ARL4C, ARF6, IER2, BIK, PLIN3, F2RL1, KLF10, RHOD, IER3, GNG5, RP11-1113C11.2, FAM133CP, CDK2AP2, IGKV1OR-2, RP11-263I1.1, CXCL1, NFKBIA, CXCL3,
S100A3, PPP1CA, ORAI1, IRX5, CD63, LHX1, MAP2K3, BOLA2P3, DNLZ, AMOTL2, CLDN7, S100A10, SFN, TES, ZBTB7A, ANKRD20A2P, CFL1, PHC2, PHLDA1, SMOX, CT45A10, YWHAH, KCTD1, OPN3, KRT18,
SLITRK4, PLAU, EMP1, CORO2B, LYPLA2, TM4SF1, DACT2, BZW1, CTAGE13P, HMGA1, RHOV, NCK2, OR7E25P, CXCL16, ASPHD2, EFNA1, ACTN4, TICAM1, SAGE1, ANXA5, TYMP, MYL12B, RP11-195B21.3, UBAP1, CSRNP1,
FAM89B, HES1, NOL7, BOLA2, SLC25A5P4, MYL12A, RETN, CCL2, BCL10, IER5, CDH3, EIF3J, LY6K, CLTB, RAD23A, DUX4L7, NPFFR2, RP11-310H4.6, RAP2B, CKAP2P1, YWHAB, RELB, ATP6V1G1, NFKBIE, TAX1BP3,
KRT4, ASIC2, ARPC5L, RP11-350D23.4, RP11-157G21.2, CCN1, SMCP, DNAJC25-GNG10, RP11-767C6.1, MAPKAPK3, BANF1P1, SERPINB1, CCDC85B, CPM, TSG101, RP11-1060J15.5, DCDC2, SELENOS, RP11-1029F8.1, STK40, HES2, EZR, COTL1, MIDN, TXN,
MGLL, SH3BGRL3, DUX4L8, FOSL1, PITX1, DOK5, GADD45B, SOX5P1, PSME2, KCMF1, RP11-642E20.2, PUM3, CTD-2021K4.1, PLEKHA1, CIB1, IL24, SNX24, SOX15, RP11-468E2.2, LY6D, TEAD4, KRTAP2-3, CLCF1, EFNA5, RPL31P53,
ZYX, PITPNM1, TRIB1, CIMIP2A, BLZF2P, OTOP3, RIPK4, RP11-476B13.2, MEIKIN, NXT1, SERTAD1, DUX4L20, DUX4L22, DUX4L23, DUX4L24, CHRAC1, NAA20, CCL3L1, TNFRSF6B, CAPN2, MTCO1P40, BUD13P1, CHMP1B, ARPC4, DNER,
EPHA2, SF3B4, SLC25A51P3, DUSP5, SLC39A1, FABP12, DRAP1, PMEPA1, RHPN2, GAST, NALF1, CASP1P2, SDC4, RNF145, LRRC8A, HNRNPRP2, LDHAP4, STAT3, RHOA, RAB8A, NUTF2, ELK3, APCDD1L, RP11-432M8.17, HR,
CYMP, EIF5, TUSC1, VPS37B, NECTIN2, LMNA, USP43, BIRC2, SOX4, CCL7, NSMCE3, GPC1, SBDS, CARD18, CT45A5, CMTM7, UBE2R2, CXCL8, GIPC1, CLDN4, DBNDD2, VSNL1, NKAPL, H3-3B, CASP1,
LGALS7B, GSTP1, CLCA3P, RELA, VAPA, SHB, ABI1, KRT13, PPP1R15A, MSANTD3, HSPB1, NRARP, KAAG1, TBXAS1, POU2AF2, NATP, EHD1, RPS26, SMS, FXYD5, GOLGA7, ZDHHC14, CXCL2, PRR7, PTAFR,
ZNF750, MARK2, FOXL2, RASSF1, POMP, SOCS3, BCL7B, JUP, LDOC1, SCGB1A1, KRT18P40, WNT7A, DUSP8, CXCR5, GSKIP, C1orf226, MBD2, TRIM49, LA16C-13E4.3, TGIF1, JUNB, AXL, KRT18P11, PDLIM4, KRT8P2
